Organism: Mus musculus
Source: Gene Ontology annotations
Aspect: biological process
Evidence codes: IEA electronic annotation

Genes annotated directly (1):
- Prph2 (peripherin 2): involved in, IEA

GO term: response to low light intensity stimulus
Any process that results in a change in state or activity of a cell or an organism (in terms of movement, secretion, enzyme production, gene expression, etc.) as a result of a low light intensity stimulus. Low light intensity is defined as a level of electromagnetic radiation at or below 0.1 micromols/m2.
Identifier: GO:0009645
Parent terms: is a response to light intensity
